Organism: Macaca mulatta
Source: Gene Ontology annotations
Aspect: biological process
Evidence codes: IBA biological aspect of ancestor; IEA electronic annotation

Genes annotated directly (1):
- PARK7 (Parkinsonism associated deglycase): involved in, IBA; IEA

GO term: glycolate biosynthetic process
The chemical reactions and pathways resulting in the formation of glycolate, the anion of hydroxyethanoic acid (glycolic acid).
Identifier: GO:0046295
Synonyms: glycolate anabolism; glycolate biosynthesis; glycolate formation; glycolate synthesis
Parent terms: is a glycolate metabolic process; is a primary alcohol biosynthetic process; is a monocarboxylic acid biosynthetic process
